# hsa-miR-3156-3p

Organism: Homo sapiens
Source: Harmonizome dataset TargetScan Predicted Nonconserved microRNA Targets
Set type: microRNA
Association: target gene-microRNA associations predicted using nonconserved miRNA seed sequences
Measurement: association by computational motif search

Genes (496):
ITSN2, CDADC1, PFKM, RFX3, GMNC, CENPP, JDP2, CDC73, MPP3, CTSC, RNF11, PCDH15, ACVR1C, ERO1B, ZNF30, PTPN7, ECPAS, CNDP2, GPSM2, TRIM7, ZNF146, NTM, HLA-DPB1, CWH43, TRPM3,
SLC26A2, NEK1, SLC10A2, PRAMEF9, AGBL5, ZCCHC12, PRAMEF5, PRAMEF6, EDNRB, ZNF322P1, PRAMEF11, SRXN1, ANKRD44, PRAMEF4, CCDC102B, FKTN, UBE3C, PRAMEF15, GLS2, RPS27, TMEM132B, GATA6, GPR63, AP4S1, ANKUB1,
ZNF397, TPK1, DHRS7B, LIN28A, LINC02693, HMGCLL1, ARL6IP6, ZNF322, ZNF14, DHX40, AGBL3, SMIM19, UBASH3B, PFKFB2, ERP29, MIS12, DUS4L, CNOT1, BTN2A2, AP3M1, ST6GALNAC1, KCNJ1, NUP50, PCLO, PSMA4,
RPUSD2, MDM4, CDC25A, HTR3A, SLC71A1, RBM3, GLUL, NRXN1, SERBP1, IQCJ, TCF21, MTX3, TUFM, RASL11B, CNIH1, TRPV3, USP48, NDUFAF8, MANSC1, NT5C, ACP2, UBE2W, PAX5, HAP1, LOC391003,
SKAP1, EFR3B, AMMECR1L, ZFAND2A, RNFT2, SUN3, FAM124B, CBX1, PENK, VHL, ZDHHC21, EXD2, HTRA4, RSAD2, FPR3, SHFL, HNMT, MRPS16, HCCS, PRAMEF19, PRLR, MEGF10, ABCA9, MAP3K13, CRY1,
BMS1, SLC6A14, TDRKH, LIN7A, NAA11, PDLIM2, ACSM5, DNAI4, PDGFRL, NCAPG, ISCA1, CCKAR, DDX6, GAN, GLRA3, SOWAHB, PURA, HECTD2, SEC61A1, ARHGEF38, PLAC4, FTSJ1, ACCS, ARPC5, FAM221B,
POFUT4, TFPI, LTB, CST9, RNASEL, HNF1B, SFXN3, YTHDF2, SH3GLB1, ZNF83, ARHGEF37, LEPR, FAM111B, KMT2A, POLN, BRAP, ACAT1, GNAT1, AGFG2, IL18BP, C17orf67, G2E3, CACUL1, RALB, POLR1F,
VASH1, POP4, PLPP6, PGR, ZNF862, ITGB7, MAP4, PER1, TMF1, NREP, SOCS2, FLJ45513, PABIR3, TPD52L3, DESI1, GCDH, CHST4, SLC16A12, TENT5C, GPR39, CD1A, OPALIN, CCKBR, RDM1, LUC7L3,
GLYAT, WDR82, MON2, SELENOT, OTUD7B, CCDC137, FGF3, DCTN5, NT5C2, NDST1, BMPER, ST7L, ANKRD20A3P, COMMD9, SPMIP5, WIPF1, THSD4, ASB8, CLDN5, FXYD6, COL22A1, POGLUT1, OGFOD3, RALA, YTHDF3,
CEACAM16, TMEM63A, CAPRIN2, SHPK, TBL2, LRP12, ZNF576, TCF20, SCFD2, UBR2, SEPTIN8, PPP1R3D, CYLD, KIF1B, STX17, H2BW2, RNF145, PEX3, ETS2, DLG4, ANOS1, PTPN12, PRKAR2A, TMTC2, ICE2,
ZFP62, WDR37, C12orf75, SMIM12, VSIG8, DNAJB12, CENPH, SPIRE1, MIA2, EFS, TAS2R50, HSDL2, TSPAN33, GLYCTK, TAX1BP3, CRTAC1, PGGHG, MICU1, GRIA2, ZBTB42, VANGL2, IL17RD, TSEN15, ZNF441, CD27,
METTL14, ITGA2, IFI30, KLHL23, CCNJL, GALNT15, LOC401052, HSPA12A, SLITRK2, PHF8, OCRL, PROSER1, SLK, ZIC5, LPCAT2, STX3, CCDC174, P2RY6, PHOSPHO2-KLHL23, ZBTB33, SARS2, ST6GALNAC2, SHROOM2, PSKH1, TMT1A,
C15orf62, ZNF528, SLC35F2, HES7, GK5, VPS13C, STX6, GTF2H5, NXPH2, JADE3, CD200R1, TRAK1, MOCS2, LPIN2, LRRC10B, SPIN3, ESM1, TSHR, IL23A, CRY2, ABITRAM, SURF6, TMEM92, RASSF8, LSM14A,
NOTCH2NLA, CACNB4, ZNF398, MED28, PLAA, KRTAP6-3, ZKSCAN5, MRPL35, FOXK1, LONP2, PGD, FAM114A2, VAMP4, PUDP, GAPT, MEGF11, KRT81, EDA, KITLG, LMAN1, PRKCI, ARK2N, UMPS, EGLN1, DEFB107B,
DEFB107A, GIMAP6, TUBA8, CXCL3, ARL6IP4, XYLT1, MACIR, PEX11A, IREB2, RASSF7, AOX1, AGO4, PINK1, TMPO, RAB17, TOMM22, KLHL12, TP53INP1, ZBTB46, SLC31A1, PVR, EEA1, MARCHF7, RDH13, C2orf68,
POLR1B, HMCN1, TBC1D20, NSFL1C, GPRC5A, SH3D19, HCN3, ZNF480, DBT, NUB1, GBP5, AAGAB, ELOVL5, CYTH1, RIC8B, BDKRB2, ZNF440, SLC2A5, LINC01600, TOMM40, ATAT1, MBOAT7, MTO1, MTMR10, TSPAN31,
SIX1, DMTN, CHST6, FOXL1, TRIL, ISY1-RAB43, SMPDL3A, GTF3C3, RAB43, MICAL3, ANKRD17, KCNMB3, TRIP4, ATP1A2, PPFIA1, C1orf115, SLC3A1, PIGV, RBMS2, ZNF10, ZNF549, ODF2L, MRPS30, PRELID2, CYB5R5,
CALHM1, SLC30A5, TENT5D, ITGAL, TRAPPC6B, GCNT1, PDX1, CTSZ, CAMK2D, SH2D5, CALB1, FREM1, CHERP, LRCH2, KCTD20, CHST2, ZSCAN20, SNRPC, FABP2, GLI3, ATMIN, PEX5, ZNF648, TFEB, CYYR1,
CUL3, PARM1, FNDC3A, ZNF565, SOST, GDF10, CGNL1, EFEMP1, EPHA4, MAML2, CDX2, TRAPPC4, TRIM5, ZMPSTE24, ZNF462, SURF4, ALDH1A2, VPS13B, ARL5A, LCLAT1, CRCP, LGALSL, CHCT1, RGS22, BACH1,
SLC41A3, ARRDC3, FBLN1, TMEM119, INSC, TIPRL, TBCEL, WBP11, CACTIN, HARS1, SLC6A7, DCAF8L1, AP1G1, NCAN, AP3D1, TSPAN5, TSPAN3, NUP43, ZNF705D, ZNF624, SAMD12

Link: http://www.targetscan.org/cgi-bin/targetscan/vert_70/targetscan.cgi?mirg=hsa-miR-3156-3p
